RP11-97O12
Homo sapiens, miEAA, NPInter mature

microRNAs (2):
- hsa-miR-615-3p
- hsa-miR-744-3p
